Relations of Homo sapiens TMPRSS15 in curated interaction databases, through Pathway Commons

TMPRSS15 interacts with NR2C2 (BioGRID) [PMID 30463901]; PYCARD (IntAct/BioGRID) [PMID 24407287]; SPINK1 (HPRD) [PMID 2093478]; TNFRSF11A (IntAct) [PMID 23954298]; TNFSF11 (IntAct) [PMID 23954298].